NARS1 (Homo sapiens): relations recorded in curated interaction databases

NARS1 interacts with AARS1 (BioGRID) [PMID 22939629]; ABL1 (BioGRID) [PMID 26344197]; AMTN (IntAct/BioGRID) [PMID 28514442]; ANXA5 (BioGRID) [PMID 35831314]; ARHGAP24 (BioGRID) [PMID 36168627]; ATG16L1 (BioGRID) [PMID 30196744]; ATXN1 (IntAct/BioGRID/HPRD) [PMID 16713569, 32814053]; BAD (BioGRID) [PMID 33961781]; BAP1 (BioGRID) [PMID 35446349]; BRD4 (BioGRID) [PMID 32416067]; C1QBP (BioGRID) [PMID 22863883]; CABCOCO1 (BioGRID) [PMID 33961781]; CBLL1 (IntAct/BioGRID) [PMID 36266428]; CCNF (BioGRID) [PMID 36114006]; CD226 (BioGRID) [PMID 33961781]; CDC34 (BioGRID) [PMID 29564676]; CDK15 (IntAct/BioGRID) [PMID 28514442, 33961781]; CENPM (BioGRID) [PMID 33961781]; CEP128 (IntAct/BioGRID) [PMID 26638075]; CEP170 (IntAct/BioGRID) [PMID 26638075]; CIRBP (BioGRID) [PMID 26344197]; CIT (BioGRID) [PMID 31586073]; CPPED1 (BioGRID) [PMID 33961781]; CUL2 (BioGRID) [PMID 22863883]; DDX19B (IntAct/BioGRID) [PMID 26186194, 28514442].
NARS1 interacts with DDX60 (IntAct/BioGRID) [PMID 30833792]; DHTKD1 (BioGRID) [PMID 35831314]; DNAJB6 (BioGRID) [PMID 33961781]; DSCR9 (IntAct) [PMID 35914814]; DUSP19 (IntAct/BioGRID) [PMID 26186194, 28514442, 33961781]; EFTUD2 (BioGRID) [PMID 28515276]; EIF4B (BioGRID) [PMID 22863883]; EPRS1 (BioGRID) [PMID 22939629]; EZH2 (BioGRID) [PMID 36517590]; FAM24B (BioGRID) [PMID 33961781]; FGB (IntAct/BioGRID) [PMID 28514442, 33961781]; FN1 (IntAct/BioGRID) [PMID 19738201]; FTSJ3 (BioGRID) [PMID 33961781]; GANAB (BioGRID) [PMID 22863883]; GARS1 (BioGRID) [PMID 22939629]; GFUS (BioGRID) [PMID 35831314]; GOT1 (BioGRID) [PMID 33961781]; GRB10 (BioGRID) [PMID 26344197]; GTF2E2 (IntAct/BioGRID) [PMID 28514442, 33961781]; HCST (BioGRID) [PMID 33961781]; HDAC2 (IntAct/BioGRID) [PMID 23752268]; HDAC4 (BioGRID) [PMID 27684187]; HNRNPL (BioGRID) [PMID 26344197]; HSD3B2 (IntAct/BioGRID) [PMID 28514442, 33961781]; HSPB2 (IntAct/BioGRID) [PMID 26465331].
NARS1 interacts with IARS1 (BioGRID) [PMID 22939629, 26344197]; IARS2 (BioGRID) [PMID 35831314]; IFI16 (IntAct/BioGRID) [PMID 25665578]; IKBKE (IntAct) [PMID 17353931]; JUN (IntAct) [PMID 25609649]; JUP (BioGRID) [PMID 22863883]; KARS1 (BioGRID) [PMID 22939629]; KIAA1217 (BioGRID) [PMID 26344197]; KLHL20 (IntAct/BioGRID) [PMID 26186194, 28514442, 33961781]; LARS1 (BioGRID) [PMID 22939629]; LILRA3 (IntAct/BioGRID) [PMID 26186194, 28514442, 33961781]; LOXL2 (BioGRID) [PMID 31409639]; LRRC42 (BioGRID) [PMID 22939629]; LRRK2 (IntAct) [PMID 31046837]; LSM1 (BIND/IntAct/BioGRID/HPRD) [PMID 15231747]; MAGEA9 (BioGRID) [PMID 33961781]; MAGEA9B (BioGRID) [PMID 33961781]; MAPT (IntAct) [PMID 26269332, 35063084]; MCM2 (BioGRID) [PMID 25963833]; MYC (BioGRID) [PMID 29467282]; NAPRT (BioGRID) [PMID 35831314]; NCAPG2 (BioGRID) [PMID 33961781]; NPHP1 (IntAct/BioGRID) [PMID 26638075]; NR2C2 (BioGRID) [PMID 30463901]; NTNG1 (BioGRID) [PMID 33961781].
NARS1 interacts with NTRK1 (BioGRID) [PMID 25921289]; NUP50 (BioGRID) [PMID 26344197]; OPTN (BioGRID) [PMID 33961781]; OR2A4 (BioGRID) [PMID 33961781]; OSBP (BioGRID) [PMID 22863883]; PAPOLA (BioGRID) [PMID 22863883]; PARP1 (BioGRID) [PMID 35013556]; PLEKHA4 (BioGRID) [PMID 31091453]; PLOD2 (BioGRID) [PMID 22863883]; POC5 (IntAct) [PMID 30845169]; PPP2R2B (BioGRID) [PMID 33961781]; PRKN (BioGRID) [PMID 35256949, 35509820]; PRMT3 (BioGRID) [PMID 22863883]; PRPS1 (BioGRID) [PMID 22939629]; PRXL2B (IntAct/BioGRID) [PMID 26186194, 28514442, 33961781]; PTPN1 (BioGRID) [PMID 27432908]; PUS1 (BioGRID) [PMID 22863883]; PXN (BIND) [PMID 15163412]; RABIF (BioGRID) [PMID 26344197]; RAF1 (BioGRID) [PMID 36244648]; RARS1 (BioGRID) [PMID 22939629]; RBM39 (BioGRID) [PMID 28302793]; RMC1 (IntAct/BioGRID) [PMID 33144569]; RNF123 (BioGRID) [PMID 29676528]; RPL24 (BioGRID) [PMID 22863883].
NARS1 interacts with RPL35A (BioGRID) [PMID 33961781]; S100A10 (IntAct/BioGRID) [PMID 30021884]; SAMHD1 (BioGRID) [PMID 22863883]; SCLT1 (IntAct/BioGRID) [PMID 26638075]; SEC23A (BioGRID) [PMID 22863883]; SERPINB5 (BioGRID) [PMID 26186194]; SF1 (BioGRID) [PMID 22863883]; SIRT7 (BioGRID) [PMID 22586326]; SNRNP27 (IntAct/BioGRID) [PMID 28514442, 33961781]; SRRT (BioGRID) [PMID 33961781]; SUMO2 (BioGRID) [PMID 32786267]; SUV39H2 (BioGRID) [PMID 26186194]; TOMM34 (BioGRID) [PMID 35831314]; TRIM28 (BioGRID) [PMID 29955894]; TRIM67 (BioGRID) [PMID 36215168]; TRMT1 (BioGRID) [PMID 22863883]; TRMT11 (IntAct/BioGRID) [PMID 28514442, 33961781]; UBC (BioGRID) [PMID 16196087]; UBE2S (BioGRID) [PMID 26344197]; USP14 (BioGRID) [PMID 30425250]; USP47 (IntAct/BioGRID) [PMID 28514442, 33961781]; VIRMA (BioGRID) [PMID 29507755]; WDR5 (BioGRID) [PMID 33022573]; XPO7 (BioGRID) [PMID 22863883]; XRCC5 (BioGRID) [PMID 22863883].
NARS1 interacts with XRCC6 (BioGRID) [PMID 22863883]; ZRANB1 (BioGRID) [PMID 35944360].